# Foxp1

Organism: Mus musculus
Source: miEAA, TransmiR Transcription factors precursor

microRNAs (1):
- mmu-mir-101c
